microRNA set: GO0007005 mitochondrion organization
Species: Rattus norvegicus
Database: miEAA, miRWalk GO mature

microRNAs (4):
rno-miR-29a-3p, rno-miR-145-5p, rno-miR-29c-3p, rno-miR-29b-3p
